# GOBP_RESPONSE_TO_OXYGEN_GLUCOSE_DEPRIVATION

Organism: Homo sapiens
Source: MSigDB 2026.2.Hs, GO biological process

response to oxygen-glucose deprivation

Members (7):
BECN1, DRAM1, BNIP1, MAP1LC3A, NPPC, BNIP3, INHBA

Exact source: GO:0090649
